Organism: Mus musculus (genes given as human orthologs)
Source: Harmonizome dataset MPO Gene-Phenotype Associations
Set type: phenotype
Association: gene-phenotype associations from phenotyping studies of knockout mice
Measurement: association by various assays depending on phenotype

Genes (15):
- FLVCR1 (FLVCR choline and heme transporter 1)
- GJB2 (gap junction protein beta 2)
- APC (APC regulator of Wnt signaling pathway)
- HAT1 (histone acetyltransferase 1)
- OTX2 (orthodenticle homeobox 2)
- LPAR4 (lysophosphatidic acid receptor 4)
- DKK1 (dickkopf Wnt signaling pathway inhibitor 1)
- NDST1 (N-deacetylase and N-sulfotransferase 1)
- GPC3 (glypican 3)
- SMAD2 (SMAD family member 2)
- ZIC5 (Zic family zinc finger 5)
- CHRD (chordin)
- HHAT (hedgehog acyltransferase)
- PGAP1 (post-GPI attachment to proteins inositol deacylase 1)
- TWSG1 (twisted gastrulation BMP signaling modulator 1)

Gene set: absent mandible
Absence of the mandible. (Human Phenotype Ontology, HP_0009939)
Link: http://www.informatics.jax.org/searches/Phat.cgi?id=MP:0000087
